# lateral sprouting involved in lung morphogenesis

Organism: Homo sapiens
Source: Gene Ontology annotations
Aspect: biological process
Evidence codes: ISS sequence or structural similarity

The process in which a branch forms along the side of the lung epithelial tube.

Genes annotated directly (1):
- CELSR1 (cadherin EGF LAG seven-pass G-type receptor 1): acts upstream of or within, ISS

Identifier: GO:0060490
Parent terms: is a lateral sprouting from an epithelium; part of epithelial tube branching involved in lung morphogenesis
